Organism: Rattus norvegicus
Source: Alliance of Genome Resources disease annotations
Further genes annotated only to more specific terms: 580
Evidence codes: IDA direct assay; IEA electronic annotation; IEP expression pattern; IMP mutant phenotype

Associated genes (14):
- Adamts5 (ADAM metallopeptidase with thrombospondin type 1 motif, 5): marker via orthology, IEA based on ADAMTS5 (Hsa)
- Bdnf (brain-derived neurotrophic factor): implicated, IMP PMID:31479064
- Becn1 (beclin 1): marker, IEP PMID:23386193
- Ccn6 (cellular communication network factor 6): implicated via orthology, IEA based on CCN6 (Hsa)
- Grk5 (G protein-coupled receptor kinase 5): implicated via orthology, IEA based on GRK5 (Hsa)
- Gstm1 (glutathione S-transferase mu 1): implicated via orthology, IEA based on GSTM1 (Hsa)
- Gstm2 (glutathione S-transferase mu 2): implicated via orthology, IEA based on GSTM1 (Hsa)
- Hif1a (hypoxia inducible factor 1 subunit alpha): marker, IEP PMID:20171183
- Map1lc3a (microtubule-associated protein 1 light chain 3 alpha): marker, IEP PMID:23386193
- Map4k3 (mitogen-activated protein kinase kinase kinase kinase 3): marker, IEP PMID:23386193
- Mtor (mechanistic target of rapamycin kinase): implicated, IDA PMID:23386193
- Mtrr (5-methyltetrahydrofolate-homocysteine methyltransferase reductase): implicated via orthology, IEA based on MTRR (Hsa)
- Tbx4 (T-box transcription factor 4): implicated via orthology, IEA based on TBX4 (Hsa)
- Tnf (tumor necrosis factor): marker via orthology, IEA based on TNF (Hsa)

Disease: arthropathy
A bone disease that is located in the joint.
Identifier: DOID:381
Synonyms: arthropathies; arthroses; Arthrosis; Infectious arthropathy; Joint Disease; joint diseases
Parent terms: is a bone disease; is a bone inflammation disease
Child terms with annotated genes: proximal symphalangism (2); Weill-Marchesani syndrome 2 (1); arthrogryposis multiplex congenita (59); progressive pseudorheumatoid arthropathy of childhood (1); hereditary arterial and articular multiple calcification syndrome (11); Frank-Ter Haar syndrome (1); spondyloarthropathy (57); primary hypertrophic osteoarthropathy (2); neurogenic arthropathy (1); ankylosis (45); synovitis (13); hemarthrosis (1); arthritis (486); Joint Instability (16); Crystal Arthropathies (19); Contracture (28); nail-patella syndrome (2)
